GO term: JUN kinase phosphatase activity
Species: Sus scrofa
Database: Gene Ontology annotations
Description: Catalysis of the reaction: JUN kinase serine/threonine/tyrosine phosphate + H2O = JUN kinase serine/threonine/tyrosine + phosphate.
Identifier: GO:0008579
Parent terms: is a protein tyrosine/serine/threonine phosphatase activity
Aspect: molecular function
Evidence codes: IBA biological aspect of ancestor

Genes annotated directly (1):
- DUSP19 (dual specificity phosphatase 19): enables, IBA
